Norovirus Hu/Norwalk/10116/2009/VNM capsid protein VP1 (gene: VP1)
Homo sapiens, Enrichr library Virus-Host PPI P-HIPSTer 2020

Set type: human proteins that interact, or are predicted to interact, with a virus or viral protein
Resource: http://phipster.org/

Genes (53):
LILRB1, B2M, PSMB9, ITGA4, GRB2, FN1, NPM1, TRIB3, SRC, PIK3R1, YWHAH, CTNNB1, VCAM1, PSMB6, SUMO1, ERBB3, TERF1, CD8A, SUMO2, ATM, EGFR, TARS1, MSN, EZR, YWHAQ,
YWHAZ, STAT3, HSPA5, ERBB2, SFN, ENO1, APP, BRCA1, YWHAB, RELA, SQSTM1, UBC, YWHAG, IGSF8, GRK2, YWHAE, TRIM21, CSNK2A1, HLA-A, THBS1, CDK2, NFKB1, STAT1, TERF2, UBD,
EP300, LGALS1, AP2A1
